Gene set: actin cytoskeleton reorganization
Species: Homo sapiens
Database: Harmonizome dataset GO Biological Process Annotations 2023
Description: A process that is carried out at the cellular level which results in dynamic structural changes to the arrangement of constituent parts of cytoskeletal structures comprising actin filaments and their associated proteins. (Gene Ontology, GO_0031532)
Link: http://amigo.geneontology.org/amigo/term/GO_0031532
Set type: biological process
Association: gene-biological process associations from curated gene annotations
Measurement: association by literature curation

Genes (54):
PARVG, PLEK, MKLN1, FLNA, S1PR2, PAK1, PARVA, DMTN, S1PR1, PIP5K1A, ANTXR1, FARP2, ATP2C1, INSRR, ASB2, WHAMM, BCAR1, BRSK2, AUTS2, RHOA, NPHS2, THSD7B, RAP2A, FGF10, EZR,
SIPA1L1, CDC42BPB, DTNBP1, CXADR, PHACTR1, CDC42BPG, PLEK2, KIT, ANXA1, MINK1, PTK7, RICTOR, TNIK, EFS, SYDE1, PDLIM4, MICALL2, GRB2, THSD7A, FER, CDC42BPA, CASS4, NEDD9, MYH9, PARVB,
MCU, PTPN1, CTTN, FGF7
